Organism: Homo sapiens
Source: Harmonizome dataset COMPARTMENTS Curated Protein Localization Evidence Scores
Set type: cellular component
Association: protein-cellular component associations by integrating evidence from manual literature curation
Measurement: association by literature curation

Genes (15):
MRPL36, MRPL3, MRPL58, MRPL41, MTERF4, MRPL27, NSUN4, MRPL13, MRPL12, MRPL23, MRPS24, MRPL55, MRPL51, MRPL52, MRPL10

Gene set: mitochondrial large ribosomal subunit
The larger of the two subunits of a mitochondrial ribosome. Two sites on the ribosomal large subunit are involved in translation: the aminoacyl site (A site) and peptidyl site (P site). (Gene Ontology, GO_0005762)
